# non-aristal sensory neuron VP3

Organism: Drosophila melanogaster
Source: Alliance of Genome Resources curated wild-type expression

Thermosensory neuron that innervates the ipsilateral antennal lobe glomerulus VP3, but does not receive sensory input in the arista (Liu et al., 2015; Marin et al., 2020; Alpert et al., 2020). There are one or two of these cells per hemisphere, with their cell bodies at the edge of the antennal nerve (Alpert et al., 2020). It has simpler arbors in the antennal lobe than the VP3 neurons of the arista (Marin et al., 2020). It provides most of the input to the slow-cool VP3 vPN (Liu et al., 2015; Marin et al., 2020).

Genes expressed here (1):
- Ir25a (Ionotropic receptor 25a): (adult stage, in situ reporter) PMID:32442464

Identifier: FBbt:00049720
Synonyms: ACc; anterior cold cell; VP3RNb
Parent terms: is a adult thermosensory neuron; is a adult PNS neuron
